Organism: Mus musculus (genes given as human orthologs)
Source: Harmonizome dataset MPO Gene-Phenotype Associations
Set type: phenotype
Association: gene-phenotype associations from phenotyping studies of knockout mice
Measurement: association by various assays depending on phenotype

Genes (8):
- CYP19A1 (cytochrome P450 family 19 subfamily A member 1)
- DRD2 (dopamine receptor D2)
- GABBR1 (gamma-aminobutyric acid type B receptor subunit 1)
- GHR (growth hormone receptor)
- LAMA2 (laminin subunit alpha 2)
- NOS2 (nitric oxide synthase 2)
- PGR (progesterone receptor)
- PRLR (prolactin receptor)

Set: increased circulating prolactin level
greater than expected blood concentration of the hormone that stimulates milk secretion (Mammalian Phenotype Ontology, MP_0005124)
Link: http://www.informatics.jax.org/searches/Phat.cgi?id=MP:0005124
